Organism: Macaca mulatta
Source: Gene Ontology annotations
Aspect: molecular function
Evidence codes: IBA biological aspect of ancestor; IEA electronic annotation

Genes annotated directly (2):
- ALG12: enables, IBA
- PIGV (phosphatidylinositol glycan anchor biosynthesis class V): enables, IEA

Further genes annotated to more specific terms (1):
ALG2

GO term: alpha-1,6-mannosyltransferase activity
Catalysis of the transfer of a mannose residue to an oligosaccharide, forming an alpha-(1->6) linkage.
Identifier: GO:0000009
Synonyms: 1,6-alpha-mannosyltransferase activity
Parent terms: is a mannosyltransferase activity
Child terms with annotated genes: dol-P-Man:Man(7)GlcNAc(2)-PP-Dol alpha-1,6-mannosyltransferase activity (1); GDP-Man:Man(2)GlcNAc(2)-PP-Dol alpha-1,6-mannosyltransferase activity (1); dol-P-Man:Man(1)GlcN-acyl-PI alpha-1,6-mannosyltransferase activity (1)
